Organism: Drosophila melanogaster
Source: FlyBase phenotype annotations (phenotypic class, or the anatomical structure affected)

Genes whose perturbation gives this phenotype (8):
- borr (borealin-related): borr<E133> PMID:16224046
- crb (crumbs): crb<unspecified>
- Delta (delta): Delta<unspecified>
- eg (eagle): eg<P289> PMID:9425141; eg<T6> PMID:9425141
- sim (single-minded): sim<1>
- sli (slit): sli<2> PMID:10226006
- stc (shuttle craft): stc<3> (maternal effect) PMID:9683743
- vnd (ventral nervous system defective): vnd<5> PMID:6411520

Further genes annotated to more specific terms (214):
gsb, Marf, hb, klu, AIF, da, zfh2, ems, SCAR, fz, fu, fzy, Ppn, repo, S, gui, oc, ChAT, kay, aux, Syx1A, egr, Abd-B, abd-A, slp1,
mys, htl, Rho1, 18w, Ace, gcm, Tbce, side, PlexA, HSPC300, Abl, vacu, Ppt1, atl, Ptp69D, mmy, pav, tum, drl, sav, kuz, FucTA, Ca-alpha1D, fra, roam,
dap, dock, dib, Cdk1, Su(H), Nmt, jing, Trim9, ari-1, siz, Hem, Galphai, pins, sro, brat, olf413, dare, Fas2, pum, SoxN, Nrg, slp2, Atpalpha, CCKLR-17D1, trio,
en, Svip, dlg1, wts, spo, tin, Pink1, mud, Sema1a, pdm2, mt:ATPase6, C1GalTA, lbm, shot, RyR, ena, mid, loqs, prd, Atg1, Stacl, Sps1, Sema2a, fand, GlcAT-P,
Tl, vvl, Ubx, foi, ko, aos, Dronc, ex, Atg7, numb, mam, Mical, arm, nub, wor, Nrx-IV, ptc, wg, l(3)mbt, mir-8, robo2, trol, Dark, jumu, sesB,
ft, rho, Manf, spi, Rca1, put, Ypel, Wnt5, Pka-R2, egh, ago, Atg9, nAChRalpha6, Fer2LCH, Sgf11, pygo, comm, vn, Unc-115a, ana3, CadN, pnt, caps, robo1, if,
gkt, SmD3, unc-4, Con, Rpn10, Adf1, pod1, spz3, ind, gsb-n, hkb, N, beta-Spec, LanA, sad, wit, Pex1, CycE, spdo, elav, dnc, Eaat1, PDZ-GEF, stmA, CycA,
CCKLR-17D3, HGTX, spin, Lkb1, Dfd, shd, alphaTub67C, pros, Fer1HCH, robo3, WASp, tutl, D, mat(3)3, PlexB, stg, insc, hth, jus, Egfr, PRL-1, orb2, Ptp52F, spen, ripp,
Mad, Alh, Rap1, Dr, Nrt, wrapper, mats, pdm3, fra::robo3, Mitofilin, Pvr, apt, eve, Fas3

Phenotype: ventral nerve cord
Posterior region of the central nervous system containing the thoracic and abdominal neuromeres (Clark et al., 2018; Court et al., 2020). In the larva it is joined at its anterior end to the posterior gnathal ganglion (Eschbach and Zlatic, 2020). In the adult it is a separate entity, connected to the brain by the neck connective (Ito et al., 2014; Court et al., 2020).
Identifier: FBbt:00005097
Synonyms: ventral nervous system
Parent terms: is a organ system subdivision; part of central nervous system
Child terms with annotated genes: embryonic ventral nerve cord (34); larval ventral nerve cord (193); adult ventral nerve cord (11); abdominal neuromere (9); midline of ventral nerve cord (3); ventral nerve cord commissure (29)
